protein K11-linked ubiquitination
Dictyostelium discoideum, Gene Ontology annotations

A protein ubiquitination process in which ubiquitin monomers are attached to a protein, and then ubiquitin polymers are formed by linkages between lysine residues at position 11 of the ubiquitin monomers. K11-linked polyubiquitination targets the substrate protein for degradation. The anaphase-promoting complex promotes the degradation of mitotic regulators by assembling K11-linked polyubiquitin chains.

Identifier: GO:0070979
Parent terms: is a protein polyubiquitination
Aspect: biological process
Evidence codes: IBA biological aspect of ancestor

Genes annotated directly: involved in, IBA (6):
- anapc1 (anaphase promoting complex subunit 1)
- anapc2 (anaphase promoting complex subunit 2)
- cdc26 (subunit of anaphase promoting complex)
- anapc5 (anaphase promoting complex subunit 5)
- DDB_G0278049 (hypothetical protein)
- anapc4 (anaphase promoting complex subunit 4)
